Gene list: gated channel activity
Species: Homo sapiens
Database: Harmonizome dataset GO Molecular Function Annotations 2015
Description: Catalysis of the transmembrane transfer of a solute by a channel that opens in response to a specific stimulus. (Gene Ontology, GO_0022836)
Link: http://amigo.geneontology.org/amigo/term/GO:0022836
Set type: molecular function

Genes (317):
ANO1, ANO10, ANO2, ANO3, ANO4, ANO5, ANO6, ANO7, ANO8, ANO9, ANXA6, AQP1, ASIC1, ASIC2, ASIC3, ASIC5, CACNA1A, CACNA1B, CACNA1C, CACNA1D, CACNA1E, CACNA1F, CACNA1G, CACNA1H, CACNA1I,
CACNA1S, CACNA2D1, CACNA2D2, CACNA2D3, CACNA2D4, CACNB1, CACNB2, CACNB3, CACNB4, CACNG1, CACNG2, CACNG3, CACNG4, CACNG5, CACNG6, CACNG7, CACNG8, CALHM1, CATSPER1, CATSPER2, CATSPER3, CATSPER4, CCT8L2, CFTR, CHRFAM7A,
CHRNA1, CHRNA10, CHRNA2, CHRNA3, CHRNA4, CHRNA5, CHRNA6, CHRNA9, CHRNB1, CHRNB2, CHRNB3, CHRNB4, CHRND, CHRNE, CHRNG, CLCA1, CLCA2, CLCA4, CLCN1, CLCN2, CLCN3, CLCN4, CLCN5, CLCN6, CLCN7,
CLCNKA, CLCNKB, CLIC1, CLIC2, CLIC3, CLIC4, CLIC5, CLIC6, CNGA1, CNGA2, CNGA3, CNGA4, CNGB1, CNGB3, CYBB, FKBP1B, GABRA1, GABRA2, GABRA3, GABRA4, GABRA5, GABRA6, GABRB1, GABRB2, GABRB3,
GABRD, GABRE, GABRG1, GABRG2, GABRG3, GABRP, GABRQ, GABRR1, GABRR2, GABRR3, GAS6, GLRA1, GLRA2, GLRA3, GLRA4, GLRB, GRIA1, GRIA2, GRIA3, GRIA4, GRID1, GRID2, GRIK1, GRIK2, GRIK3,
GRIK4, GRIK5, GRIN1, GRIN2A, GRIN2B, GRIN2C, GRIN2D, GRIN3A, GRIN3B, GRM7, HCN1, HCN2, HCN3, HCN4, HPN, HTR3A, HTR3B, HTR3C, HTR3D, HTR3E, HVCN1, IL1RAPL1, ITGAV, ITPR1, ITPR2,
ITPR3, JPH2, JPH3, KCNA1, KCNA10, KCNA2, KCNA3, KCNA4, KCNA5, KCNA6, KCNA7, KCNAB1, KCNAB2, KCNAB3, KCNB1, KCNB2, KCNC1, KCNC2, KCNC3, KCNC4, KCND1, KCND2, KCND3, KCNE1, KCNE2,
KCNE3, KCNE4, KCNE5, KCNF1, KCNG1, KCNG2, KCNG3, KCNG4, KCNH1, KCNH2, KCNH3, KCNH4, KCNH5, KCNH6, KCNH7, KCNH8, KCNIP1, KCNIP2, KCNIP3, KCNIP4, KCNJ1, KCNJ10, KCNJ11, KCNJ12, KCNJ13,
KCNJ14, KCNJ15, KCNJ16, KCNJ2, KCNJ3, KCNJ4, KCNJ5, KCNJ6, KCNJ8, KCNJ9, KCNK1, KCNK10, KCNK12, KCNK13, KCNK15, KCNK16, KCNK17, KCNK18, KCNK2, KCNK3, KCNK4, KCNK5, KCNK6, KCNK7, KCNK9,
KCNMA1, KCNMB1, KCNMB2, KCNMB3, KCNMB4, KCNN1, KCNN2, KCNN3, KCNN4, KCNQ1, KCNQ2, KCNQ3, KCNQ4, KCNQ5, KCNS1, KCNS2, KCNS3, KCNT1, KCNT2, KCNU1, KCNV1, KCNV2, MCOLN1, MS4A12, MTMR6,
NALCN, NCS1, NMUR2, NOX1, OPRM1, ORAI1, P2RX1, P2RX2, P2RX3, P2RX4, P2RX5, P2RX6, P2RX7, PIEZO1, PIEZO2, PKD2, PKD2L1, PTK2B, RASA3, REST, RYR1, RYR2, RYR3, SCN10A, SCN11A,
SCN1A, SCN1B, SCN2A, SCN2B, SCN3A, SCN3B, SCN4A, SCN4B, SCN5A, SCN7A, SCN8A, SCN9A, SCNN1A, SCNN1B, SCNN1D, SCNN1G, SHROOM2, SLC17A3, STIM2, TMC1, TMC2, TMEM266, TMEM37, TMEM63C, TPCN1,
TPCN2, TRPC1, TRPC3, TRPC4, TRPC5, TRPC6, TRPC7, TRPM3, TRPM4, TRPM5, TRPV1, TTYH3, VDAC1, VDAC2, VDAC3, ZACN, ZP3
